neural tube formation
Gallus gallus, Gene Ontology annotations

The formation of a tube from the flat layer of ectodermal cells known as the neural plate. This will give rise to the central nervous system.

Identifier: GO:0001841
Synonyms: neural tube morphogenesis; neurulation
Parent terms: is a embryonic epithelial tube formation; part of neural tube development
Child terms with annotated genes: primary neural tube formation (18)
Aspect: biological process
Evidence codes: IEA electronic annotation; IMP mutant phenotype

Genes annotated directly (3):
- CDH2 (cadherin 2): involved in, IMP (occurs in neural tube; occurs in migratory neural crest cell) PMID:9655818
- CDH7 (cadherin 7): involved in, IMP (occurs in neural tube; occurs in migratory neural crest cell) PMID:9655818
- PTCH1 (patched 1): involved in, IEA

Further genes annotated to more specific terms (18):
- MTHFD1L (methylenetetrahydrofolate dehydrogenase (NADP+ dependent) 1 like)
- RALA (RAS like proto-oncogene A)
- MTHFD1 (methylenetetrahydrofolate dehydrogenase, cyclohydrolase and formyltetrahydrofolate synthetase 1)
- SCRIB (scribble planar cell polarity protein)
- A0A8V0XTP1
- PLXNB2 (plexin B2)
- VASP (vasodilator-stimulated phosphoprotein)
- BMP5 (bone morphogenetic protein 5)
- GRHL3 (grainyhead like transcription factor 3)
- PRICKLE1 (prickle planar cell polarity protein 1)
- PHACTR4 (phosphatase and actin regulator 4)
- DEAF1 (DEAF1 transcription factor)
- BMP7 (bone morphogenetic protein 7)
- LRP2 (LDL receptor related protein 2)
- TGFB2 (transforming growth factor beta 2)
- KDM2B (lysine demethylase 2B)
- LOC107049953 (semaphorin-4C-like)
- TRAF6 (TNF receptor associated factor 6)
